Organism: Homo sapiens
Source: Rat Genome Database disease ontology annotations
Evidence codes: ISO sequence orthology

Genes annotated directly (2):
- CFD (complement factor D): ISO PMID:12949072
- HES1 (hes family bHLH transcription factor 1): ISO PMID:12949072

Disease: gastrointestinal toxicity
This is toxicity that causes injury to the gastrointestinal tract or damages its function. It can be caused by exposure to xenobiotics such as drugs, food additives, alcohol, chlorinated solvents, peroxidized fatty acids, fungal toxins, radioactive isotopes, environmental toxicants, and even some medicinal plants.
Identifier: DOID:9008632
Parent terms: is a gastrointestinal system disease; is a Drug-Related Side Effects and Adverse Reactions
